Organism: Homo sapiens
Source: DSigDB
Evidence: PubChem bioassay activity

Targets (5):
- NAE1 (NEDD8 activating enzyme E1 subunit 1)
- UBE2M (ubiquitin conjugating enzyme E2 M)
- FGF22 (fibroblast growth factor 22)
- KLK7 (kallikrein related peptidase 7)
- TDP1 (tyrosyl-DNA phosphodiesterase 1): Potency 9.2 uM; Potency 14.581 uM

Compound: 17-hydroxy-13,17-dimethyl-1,2,6,7,8,14,15,16-octahydrocyclopenta[a]phenanthren-3-one
